Organism: Bos taurus
Source: Gene Ontology annotations
Aspect: biological process
Evidence codes: IBA biological aspect of ancestor; IEA electronic annotation

Genes annotated directly (2):
- MYLK2 (myosin light chain kinase 2): involved in, IBA
- TCAP (titin-cap): involved in, IBA

Genes annotated directly: involved in, IEA (4):
- ANKRD1 (ankyrin repeat domain 1)
- NOTCH1 (notch receptor 1)
- TBX20 (T-box transcription factor 20)
- ZFPM2 (zinc finger protein, FOG family member 2)

Further genes annotated to more specific terms (18):
BMP10, DSP, EDNRA, ENG, FKBP1A, FOXH1, HAND1, LRP2, MED1, MYH7, MYL2, NOG, POU4F1, PROX1, S1PR1, SMAD7, TGFB1, TNNI3

GO term: cardiac muscle tissue morphogenesis
The process in which the anatomical structures of cardiac muscle tissue are generated and organized.
Identifier: GO:0055008
Synonyms: heart muscle morphogenesis
Parent terms: is a muscle tissue morphogenesis; part of heart morphogenesis; part of cardiac muscle tissue development
Child terms with annotated genes: cardiac muscle tissue growth involved in heart morphogenesis (1); atrial cardiac muscle tissue morphogenesis (4); ventricular cardiac muscle tissue morphogenesis (19)
